Pyruvate Kinase Deficiency
Homo sapiens, PathWhiz, Enrichment Map gene sets

Identifier: PW000535

Genes (21):
ACACA ACAT1 ACOT12 ACSS2 ACYP1 AKR1B1 ALDH2 DLAT DLD GLO1 GRHPR HAGH LDHA LDHD MDH1 ME1 PC PCK1 PDHA1 PDHB PKLR
